# Childhood Ataxia with Central Nervous System Hypomyelinization

Organism: Homo sapiens
Source: DisGeNET, all sources
Class: Disease or Syndrome

Score 0.3 or more (14):
- EIF2B5 (eukaryotic translation initiation factor 2B subunit epsilon)
- EIF2B4 (eukaryotic translation initiation factor 2B subunit delta)
- EIF2B1 (eukaryotic translation initiation factor 2B subunit alpha)
- EIF2B2 (eukaryotic translation initiation factor 2B subunit beta)
- EIF2B3 (eukaryotic translation initiation factor 2B subunit gamma)
- RHOA (ras homolog family member A)
- COL4A1 (collagen type IV alpha 1 chain)
- CSF1R (colony stimulating factor 1 receptor)
- DPYD (dihydropyrimidine dehydrogenase)
- MTHFR (methylenetetrahydrofolate reductase)
- MTR (5-methyltetrahydrofolate-homocysteine methyltransferase)
- SCP2 (sterol carrier protein 2)
- SPP1 (secreted phosphoprotein 1)
- TCN2 (transcobalamin 2)

Score 0.1 to 0.3 (1):
EIF2S2

Score below 0.1, mostly text-mined (44):
- EIF2S1 (eukaryotic translation initiation factor 2 subunit alpha)
- EIF2S3 (eukaryotic translation initiation factor 2 subunit gamma)
- IFNA1 (interferon alpha 1)
- IFNA13 (interferon alpha 13)
- TNF (tumor necrosis factor)
- ACOT12 (acyl-CoA thioesterase 12)
- HMGB1 (high mobility group box 1)
- IL6 (interleukin 6)
- TRIM21 (tripartite motif containing 21)
- TNFRSF12A (TNF receptor superfamily member 12A)
- APRT (adenine phosphoribosyltransferase)
- ATF4 (activating transcription factor 4)
- TNFRSF8 (TNF receptor superfamily member 8)
- DEFB1 (defensin beta 1)
- DNASE1 (deoxyribonuclease 1)
- HAS2 (hyaluronan synthase 2)
- HLA-DQA1 (major histocompatibility complex, class II, DQ alpha 1)
- HSPA4 (heat shock protein family A (Hsp70) member 4)
- IFNG (interferon gamma)
- IL17A (interleukin 17A)
- CXCL10 (C-X-C motif chemokine ligand 10)
- MFAP1 (microfibril associated protein 1)
- MICB (MHC class I polypeptide-related sequence B)
- MMP2 (matrix metallopeptidase 2)
- MMP9 (matrix metallopeptidase 9)
- MSH5 (mutS homolog 5)
- PITX1 (paired like homeodomain 1)
- RASGRF1 (Ras protein specific guanine nucleotide releasing factor 1)
- S100A7 (S100 calcium binding protein A7)
- SOAT1 (sterol O-acyltransferase 1)
- SOS1 (SOS Ras/Rac guanine nucleotide exchange factor 1)
- TIMP1 (TIMP metallopeptidase inhibitor 1)
- TLR4 (toll like receptor 4)
- SOCS1 (suppressor of cytokine signaling 1)
- SIGMAR1 (sigma receptor chaperone 1)
- TREX1 (three prime repair exonuclease 1)
- CHST11 (carbohydrate sulfotransferase 11)
- RTRAF (RNA transcription, translation and transport factor)
- TLR9 (toll like receptor 9)
- TRIM39 (tripartite motif containing 39)
- IFNK (interferon kappa)
- RPP21 (ribonuclease P subunit p21)
- TRIM39-RPP21 (TRIM39-RPP21 readthrough)
- MICA (MHC class I polypeptide-related sequence A)

UMLS: C1858991
